# Mycobacterium Avium Complex

Organism: Homo sapiens
Source: Enrichr library Rare Diseases GeneRIF Gene Lists
Set type: genes associated with a disease
Resource: https://www.ncbi.nlm.nih.gov/gene/about-generif

Genes (32):
- CCL19 (C-C motif chemokine ligand 19)
- CCR2 (C-C motif chemokine receptor 2)
- CCR5 (C-C motif chemokine receptor 5)
- CFTR (CF transmembrane conductance regulator)
- CIITA (class II major histocompatibility complex transactivator)
- CRP (C-reactive protein)
- CXCL10 (C-X-C motif chemokine ligand 10)
- GATA2 (GATA binding protein 2)
- HLA-A (major histocompatibility complex, class I, A)
- HLA-B (major histocompatibility complex, class I, B)
- HLA-DMA (major histocompatibility complex, class II, DM alpha)
- HLA-DQB1 (major histocompatibility complex, class II, DQ beta 1)
- HLA-DRB1 (major histocompatibility complex, class II, DR beta 1)
- HMOX1 (heme oxygenase 1)
- IFNG (interferon gamma)
- IFNGR1 (interferon gamma receptor 1)
- IFNGR2 (interferon gamma receptor 2)
- IL10 (interleukin 10)
- IL12RB1 (interleukin 12 receptor subunit beta 1)
- IL6 (interleukin 6)
- KEAP1 (kelch like ECH associated protein 1)
- MICA (MHC class I polypeptide-related sequence A)
- MIR346 (microRNA 346)
- NOD2 (nucleotide binding oligomerization domain containing 2)
- RAG1 (recombination activating 1)
- SFTPD (surfactant protein D)
- SLC11A1 (solute carrier family 11 member 1)
- STAT1 (signal transducer and activator of transcription 1)
- TLR2 (toll like receptor 2)
- TNF (tumor necrosis factor)
- TREML1 (triggering receptor expressed on myeloid cells like 1)
- VDR (vitamin D receptor)
